Organism: Mus musculus
Source: MSigDB 2026.2.Mm, Mammalian Phenotype Ontology

Members (5):
- Tgif1 (TGFB-induced factor homeobox 1)
- Frem1 (Fras1 related extracellular matrix protein 1)
- Cdon (cell adhesion associated, oncogene regulated)
- Disp1 (dispatched RND transporter family member 1)
- Alx1 (ALX homeobox 1)

Gene set: MP_ABNORMAL_PHILTRUM_MORPHOLOGY
any structural anomaly of the vertical groove found on the median line of the upper lip
Exact source: MP:0012256
